Organism: Rattus norvegicus
Source: Gene Ontology annotations
Aspect: biological process
Evidence codes: ISO sequence orthology; ISS sequence or structural similarity

Genes annotated directly (1):
- Ptprc (protein tyrosine phosphatase, receptor type, C): involved in, ISS; ISO

Further genes annotated to more specific terms (28):
Ada, Bcl10, Card11, Ccr7, Cd226, Cd28, Cd80, Cd81, Cd86, Cmtm3, Cyld, Fcer1g, Foxp1, Ikbkg, Kcnn4, Lipa, Mir18a, Mir19a, Nectin2, Nfam1, Prkch, Prkd2, Rab29, Slc39a10, Stap1,
Taok3, Trat1, Ubr2

GO term: positive regulation of antigen receptor-mediated signaling pathway
Any process that activates or increases the frequency, rate or extent of signaling pathways initiated by the cross-linking of an antigen receptor on a B- or T cell.
Identifier: GO:0050857
Synonyms: positive regulation of antigen receptor mediated signalling pathway; up regulation of antigen receptor-mediated signaling pathway; up-regulation of antigen receptor-mediated signaling pathway; upregulation of antigen receptor-mediated signaling pathway
Parent terms: is a positive regulation of signal transduction; is a positive regulation of immune response; is a regulation of antigen receptor-mediated signaling pathway
Regulates: positively regulates antigen receptor-mediated signaling pathway
Child terms with annotated genes: positive regulation of B cell receptor signaling pathway (9); positive regulation of T cell receptor signaling pathway (20)
